microRNA set: RCVRN
Species: Homo sapiens
Database: miEAA, miRTarBase mature

microRNAs (1):
hsa-miR-335-5p
